GO term: protein-arginine N-methyltransferase activity
Species: Bos taurus
Database: Gene Ontology annotations
Description: Catalysis of the reaction: S-adenosyl-L-methionine + (protein)-arginine = S-adenosyl-L-homocysteine + (protein)-N-methyl-arginine.
Identifier: GO:0016274
Synonyms: PRMT activity
Parent terms: is a protein methyltransferase activity; is a arginine N-methyltransferase activity
Child terms with annotated genes: protein-arginine omega-N monomethyltransferase activity (3); protein-arginine omega-N asymmetric methyltransferase activity (7); protein-arginine omega-N symmetric methyltransferase activity (4); histone H3R17 methyltransferase activity (2); histone H4R3 methyltransferase activity (4); histone H3R2 methyltransferase activity (2); histone H2AR3 methyltransferase activity (1)
Aspect: molecular function
Evidence codes: IBA biological aspect of ancestor; IEA electronic annotation; ISS sequence or structural similarity

Genes annotated directly (3):
- PRMT5 (protein arginine methyltransferase 5): enables, IEA; ISS
- PRMT6 (protein arginine methyltransferase 6): enables, IEA; ISS; IBA
- PRMT7 (protein arginine methyltransferase 7): enables, IEA; IBA

Genes annotated directly: enables, IEA (7):
- CARM1 (coactivator associated arginine methyltransferase 1)
- FBXO11 (F-box protein 11)
- PRMT1 (protein arginine methyltransferase 1)
- PRMT2 (protein arginine methyltransferase 2)
- PRMT3 (protein arginine methyltransferase 3)
- PRMT8 (protein arginine methyltransferase 8)
- PRMT9 (protein arginine methyltransferase 9)

Further genes annotated to more specific terms (2):
METTL23 NDUFAF7
